# Ceroid lipofuscinosis, neuronal 1, infantile

Organism: Homo sapiens
Source: Enrichr library DisGeNET
Set type: genes associated with a disease
Resource: https://www.disgenet.org

Genes (12):
- FIS1 (fission, mitochondrial 1)
- GFAP (glial fibrillary acidic protein)
- MFN1 (mitofusin 1)
- PARP1 (poly(ADP-ribose) polymerase 1)
- PPARGC1A (PPARG coactivator 1 alpha)
- PPP5C (protein phosphatase 5 catalytic subunit)
- PPT1 (palmitoyl-protein thioesterase 1)
- RPS6KB1 (ribosomal protein S6 kinase B1)
- SIRT1 (sirtuin 1)
- SYP (synaptophysin)
- TAC1 (tachykinin precursor 1)
- TFAM (transcription factor A, mitochondrial)
